# positive regulation of execution phase of apoptosis

Organism: Macaca mulatta
Source: Gene Ontology annotations
Aspect: biological process
Evidence codes: IEA electronic annotation; ISS sequence or structural similarity

Any process that activates or increases the frequency, rate or extent of execution phase of apoptosis.

Genes annotated directly (1):
- PTGIS (prostaglandin I2 synthase): involved in, IEA; ISS

Genes annotated directly: involved in, IEA (14):
- BOK (BCL2 family apoptosis regulator BOK)
- CASP10 (caspase 10)
- CASP8 (caspase 8)
- CASP9 (caspase 9)
- DLC1 (DLC1 Rho GTPase activating protein)
- FADD (Fas associated via death domain)
- FAP (fibroblast activation protein alpha)
- HTRA2 (HtrA serine peptidase 2)
- RIPK1 (receptor interacting serine/threonine kinase 1)
- SIRT2 (sirtuin 2)
- TNFRSF1A (TNF receptor superfamily member 1A)
- TP53 (tumor protein p53)
- TP53BP2 (tumor protein p53 binding protein 2)
- ZC3H12A (zinc finger CCCH-type containing 12A)

Identifier: GO:1900119
Synonyms: up regulation of execution phase of apoptosis; up-regulation of execution phase of apoptosis; upregulation of execution phase of apoptosis
Parent terms: is a positive regulation of apoptotic process; is a regulation of execution phase of apoptosis
Regulates: positively regulates execution phase of apoptosis
